Organism: Homo sapiens
Source: Enrichr library Human Gene Atlas
Set type: genes expressed above or below average in a tissue or tissue sample
Resource: http://biogps.org/downloads/

Genes (618):
A1BG A1CF ABCA13 ABCD1 ABCG5 ABHD2 ACAA1 ACADS ACBD4 ACOX2 ACP2 ACSL6 ACSM5 ACY1 ADAMTS12 ADAMTS13 ADCY1 ADD2 ADH1A ADH1C ADH4 ADH6 ADI1 ADK AFF1
AFF4 AFM AGFG2 AGT AGXT AHSG AKR1A1 AKR1C4 AKR1D1 AKR7A2 AKR7A3 ALB ALDH1B1 ALDH1L1 ALDH2 ALDH4A1 ALDH6A1 ALDH8A1 ALDOB ALG3 AMBP AMDHD1 AMFR AMT ANG
ANGPTL4 ANGPTL6 ANKRD13C-DT ANPEP ANXA9 APCS APOA1 APOA2 APOA5 APOC1 APOC2 APOC3 APOC4 APOE APOF APOH APOM AR ARAF ARHGEF38 ARMC6 ARSA ARSL ARTN ASGR1
ASGR2 ASL ASMTL ASS1 ATF5 AZGP1 BAAT BAIAP2 BCKDHA BCKDK BDH1 BHMT2 BOK BPHL BRD4 BTD BTRC C11orf24 C1R C1RL C2 C3 C4BPA C4BPB C6
C8A C8B C8G C9 C9orf152 CACFD1 CALML3 CBS CD14 CD81 CDC42EP1 CDHR2 CDHR5 CDK10 CDKAL1 CEBPA CERS4 CES1 CES2 CES3 CETP CFB CFH CFHR2 CFHR4
CFHR5 CHID1 CIAO1 CIDEB CLDN14 CLDN17 CLEC4G CNNM3 CNOT4 COA3 COL18A1 COLEC11 COMT CPAP CPB2 CPN1 CPN2 CPS1 CPT2 CPTP CRAT CRYL1 CTH CTNNA1 CTSF
CUTA CYB5A CYP1A2 CYP1B1 CYP27A1 CYP2A6 CYP2A7 CYP2B6 CYP2C18 CYP2C19 CYP2C8 CYP2C9 CYP2D6 CYP2E1 CYP2J2 CYP3A4 CYP3A43 CYP4A11 CYP4A22 CYP4F11 CYP4F12 CYP4F2 DAO DBNDD1 DCXR
DDT DDX19A DECR2 DENND1A DESI1 DEXI DHCR7 DHODH DHRS1 DHRS12 DHRS3 DHTKD1 DKFZP547L112 DNAJC22 DNMT3L DPM3 DPYS DUSP23 EBP EBPL ECH1 ECHDC2 ECHDC3 ECHS1 ECI1
EDN3 EFNA1 EHHADH EIF4EBP1 ENDOG ENTPD5 EPHA1 EPHX1 EPHX2 ERF ERN1 ESPN ESRRA ETFB ETNK2 EVA1A EXOSC4 F10 F12 F2 F5 F7 F9 FAF2 FAH
FAHD2A FAM149A FAM20C FBP1 FCGRT FCN2 FCN3 FETUB FGA FGF21 FGFR4 FGG FLOT1 FMO3 FMO5 FOXL1 FOXRED2 FTCD FTL FUOM FXYD1 G6PC1 GABRB2 GALE GALK1
GALT GAMT GATD3 GC GCAT GCDH GCGR GCHFR GCKR GDF2 GFRA3 GGCX GJB1 GLMP GLS2 GLYAT GNMT GPD1 GPER1 GPLD1 GPR27 GPRC5C GPT GRB7 GRHPR
GSTM1 GSTM2 GSTO1 GSTZ1 GTF2H4 GYS2 HAAO HABP2 HACL2 HAGH HAMP HAO1 HCG9 HDHD3 HGD HGFAC HGH1 HMGCL HMGCS2 HNF1A HNF4A HOXC5 HP HPD HPN
HPR HPX HRG HSD11B1 HSD17B10 HSD17B14 HSD17B6 HSD17B8 HTR1A HYAL1 HYI IGF1 IGFALS IGFBP2 IGFBPL1 IGSF9 IL12RB1 IL17RC INHBE INTS5 ISOC2 ITIH1 ITIH3 ITIH4 IVD
KCNK5 KCTD14 KDM8 KHK KLC4 KLF15 KLKB1 KNG1 KPLCE KRT12 KRTAP13-2 L3MBTL3 LBP LCAT LDHD LECT2 LFNG LIME1 LINC01554 LIPC LLGL1 LMF1 LOC100287008 LOC100288178 LOC134147
LOC283377 LOC400084 LOC400236 LOC554235 LOC55908 LOC643722 LPA LPAL2 LRG1 LRP5 LRRC23 LSR MAD1L1 MAMDC4 MANF MASP1 MASP2 MAT1A MBD3 MBL2 MECOM MED16 MGAT4B MGMT MLN
MLYCD MMACHC MOGAT2 MOSPD3 MPDU1 MPST MSRA MST1 MST1L MT1E MT1F MT1G MT1H MT1HL1 MT1M MT1X MT2A MTARC2 MTHFD1 MTHFS MUC8 MVK MYL5 MYO7B MYO9B
NAALADL1 NAGLU NAPRT NDUFC2 NIT1 NNMT NR0B2 NR1I2 NR1I3 NR2F6 NR6A1 NTHL1 NUCB1 NUP214 OCEL1 OGFOD2 OGFOD3 ONECUT1 OR2F1 ORM1 OSGIN1 OXER1 P2RX7 P4HB PAH
PC PCBD1 PCK1 PCK2 PCOLCE PCSK6 PDIA4 PDIA5 PDK2 PECR PEMT PEX14 PFDN6 PFKFB1 PGAP3 PGLYRP2 PGM1 PHB1 PHYH PIPOX PKLR PKN3 PLG POLDIP2 POLR2F
PON1 PON3 POR PPIB PPIL6 PPP1R16A PPP1R1A PRDX4 PRDX6 PRKAB2 PRKCSH PROC PRODH2 PROX1 PRPF18 PTMS PXMP2 PXMP4 PZP QPRT RAB17 RAB30 RABEPK RALGPS1 RARRES2
RBKS RBP4 RBP5 RDH16 REEP6 RFNG RGN RGS7BP RHOD RNF5 RORC RP3-402G11.5 RRN3P1 RTP3 RUNX1T1 S100A5 SAA4 SARDH SCAND1 SCAND2P SCLY SDF2L1 SDS SDSL SEC14L2
SERPINA1 SERPINA10 SERPINA11 SERPINA3 SERPINA4 SERPINA6 SERPINC1 SERPIND1 SERPINF2 SERPING1 SETDB1 SGF29 SH3GL1 SH3GL3 SHMT1 SHPK SIGMAR1 SIVA1 SKP2 SLC10A1 SLC13A5 SLC17A2 SLC22A1 SLC22A7 SLC25A1
SLC25A10 SLC25A13 SLC25A15 SLC25A20 SLC25A42 SLC25A47 SLC27A2 SLC27A5 SLC29A3 SLC2A4RG SLC35D1 SLC37A4 SLC38A3 SLC38A7 SLC43A1 SLC66A2 SLC67A1 SLC9A2 SLCO2B1 SMOC1 SMPD1 SNED1 SOD1 SPATA2L SPP2
SPPL2B SPR SPSB1 SRD5A2 SSX5 ST8SIA3 STAP2 STARD10 STIMATE SUOX SURF1 TACO1 TAT TDO2 TEC TEP1 TF TFR2 TGM5 THNSL2 THOP1 TKFC TM4SF4 TM4SF5 TMEM176A
TMEM176B TMEM205 TMEM222 TMEM223 TMEM53 TMEM97 TMPRSS6 TMT1B TNFAIP1 TOLLIP TRIM29 TSKU TSPAN12 TST TTC38 TTC39C TTR TYMS UBE2D4 UGT2B15 UGT2B28 UGT2B4 UPB1 UROC1 VKORC1
VPS37A VTN WDR81 YIF1A ZBED1 ZBED3 ZBTB48 ZFPL1 ZFTRAF1 ZGPAT ZMAT5 ZNF142 ZNF208 ZNF444 ZNF511 ZNF592 ZNF609 ZNHIT1

Set: Liver
